Organism: Schizosaccharomyces pombe
Source: Gene Ontology annotations
Aspect: molecular function
Evidence codes: IBA biological aspect of ancestor

Genes annotated directly (1):
- bur6 (negative cofactor 2 complex subunit Bur6): enables, IBA

Further genes annotated to more specific terms (7):
taf4, rrn7, rrn11, toa1, taf12, php2, tbp1

GO term: core promoter sequence-specific DNA binding
Binding to a sequence of DNA that is part of a core promoter region. The core promoter is composed of the transcription start site and binding sites for the RNA polymerase and the basal transcription machinery. The transcribed region might be described as a gene, cistron, or operon.
Identifier: GO:0001046
Parent terms: is a transcription cis-regulatory region binding
Child terms with annotated genes: RNA polymerase II core promoter sequence-specific DNA binding (5); RNA polymerase I core promoter sequence-specific DNA binding (2)
